Organism: Homo sapiens
Source: Gene Ontology annotations
Aspect: molecular function
Evidence codes: IEA electronic annotation

Genes annotated directly (1):
- HAL: enables, IEA

Further genes annotated to more specific terms (4):
- SDSL (serine dehydratase like)
- SDS (serine dehydratase)
- SRR (serine racemase)
- FTCD (formimidoyltransferase cyclodeaminase)

GO term: ammonia-lyase activity
Catalysis of the release of ammonia by the cleavage of a carbon-nitrogen bond or the reverse reaction with ammonia as a substrate.
Identifier: GO:0016841
Parent terms: is a carbon-nitrogen lyase activity
Child terms with annotated genes: L-serine ammonia-lyase activity (3); histidine ammonia-lyase activity (1); threonine deaminase activity (2); D-serine ammonia-lyase activity (1); formimidoyltetrahydrofolate cyclodeaminase activity (1)
